Fibroblasts, Retina
Homo sapiens, singleCellBase

Papers: Single-cell transcriptomics of the Human retinal pigment epithelium and choroid in health and macular degeneration
Tissue: Retina

Markers, PMID 31712411 (1):
- IGF2 (insulin like growth factor 2)
